microRNA set: APLP2
Species: Homo sapiens
Database: miEAA, NPInter mature

microRNAs (144):
hsa-miR-448, hsa-miR-548i, hsa-miR-27b-3p, hsa-miR-154-3p, hsa-miR-30d-3p, hsa-miR-378c, hsa-miR-378b, hsa-miR-548a-5p, hsa-miR-330-3p, hsa-miR-3173-3p, hsa-miR-23c, hsa-miR-548h-5p, hsa-miR-548d-3p, hsa-miR-298, hsa-miR-135b-3p, hsa-miR-93-3p, hsa-miR-181b-5p, hsa-miR-3132, hsa-miR-1257, hsa-miR-1252-5p, hsa-miR-302b-3p, hsa-miR-30e-3p, hsa-miR-409-3p, hsa-miR-216b-5p, hsa-miR-3074-3p,
hsa-miR-132-3p, hsa-miR-592, hsa-miR-377-3p, hsa-miR-200c-3p, hsa-miR-190b-5p, hsa-miR-556-3p, hsa-miR-4271, hsa-miR-199b-3p, hsa-miR-186-3p, hsa-miR-499a-3p, hsa-miR-302d-3p, hsa-miR-561-3p, hsa-miR-650, hsa-miR-27a-3p, hsa-miR-665, hsa-miR-548v, hsa-miR-548k, hsa-miR-493-3p, hsa-miR-422a, hsa-miR-513a-3p, hsa-miR-1243, hsa-miR-3187-3p, hsa-miR-30b-3p, hsa-miR-548g-3p, hsa-miR-548j-5p,
hsa-miR-548o-3p, hsa-miR-106b-3p, hsa-miR-369-3p, hsa-miR-1279, hsa-miR-4262, hsa-miR-136-3p, hsa-miR-885-3p, hsa-miR-140-3p, hsa-miR-335-3p, hsa-miR-429, hsa-miR-139-3p, hsa-miR-346, hsa-miR-144-3p, hsa-miR-548w, hsa-miR-200b-3p, hsa-miR-579-3p, hsa-miR-219a-1-3p, hsa-miR-3129-5p, hsa-miR-23a-3p, hsa-miR-656-3p, hsa-miR-891b, hsa-miR-450a-5p, hsa-miR-423-3p, hsa-miR-23b-3p, hsa-miR-148a-3p,
hsa-miR-655-3p, hsa-miR-485-3p, hsa-miR-3116, hsa-miR-3175, hsa-miR-524-3p, hsa-miR-660-5p, hsa-miR-3179, hsa-miR-3148, hsa-miR-629-3p, hsa-miR-548l, hsa-miR-3202, hsa-miR-378a-3p, hsa-miR-125a-3p, hsa-miR-942-5p, hsa-miR-181c-3p, hsa-miR-758-3p, hsa-miR-411-3p, hsa-miR-3168, hsa-miR-181a-3p, hsa-miR-573, hsa-miR-3163, hsa-miR-181d-5p, hsa-miR-582-3p, hsa-miR-452-3p, hsa-miR-190a-5p,
hsa-miR-1324, hsa-miR-30c-1-3p, hsa-miR-570-3p, hsa-miR-199a-3p, hsa-miR-96-3p, hsa-miR-515-3p, hsa-miR-153-3p, hsa-miR-200a-3p, hsa-miR-487a-3p, hsa-miR-7-2-3p, hsa-miR-664a-3p, hsa-miR-101-3p, hsa-miR-1265, hsa-miR-4277, hsa-miR-2054, hsa-miR-33b-3p, hsa-miR-130a-3p, hsa-miR-576-3p, hsa-miR-128-3p, hsa-miR-410-3p, hsa-miR-3190-5p, hsa-miR-155-3p, hsa-miR-454-3p, hsa-miR-517-5p, hsa-miR-299-3p,
hsa-miR-548u, hsa-miR-1914-3p, hsa-miR-455-3p, hsa-miR-548c-3p, hsa-miR-520d-3p, hsa-miR-196b-3p, hsa-miR-548b-3p, hsa-miR-212-3p, hsa-miR-197-3p, hsa-miR-326, hsa-miR-608, hsa-miR-204-5p, hsa-miR-412-3p, hsa-miR-596, hsa-miR-4318, hsa-miR-30a-3p, hsa-miR-887-3p, hsa-miR-519e-3p, hsa-miR-892a
